Organism: Homo sapiens
Source: Enrichr library Rummagene transcription factors
Set type: gene sets mined from supplementary tables of open-access papers
Resource: https://rummagene.com/

Genes (26):
- RTL8C (retrotransposon Gag like 8C)
- TMPRSS7 (transmembrane serine protease 7)
- PRKAB1 (protein kinase AMP-activated non-catalytic subunit beta 1)
- DRAM1 (DNA damage regulated autophagy modulator 1)
- FAM20B (FAM20B glycosaminoglycan xylosylkinase)
- RETSAT (retinol saturase)
- BTG3 (BTG anti-proliferation factor 3)
- CDKN1A (cyclin dependent kinase inhibitor 1A)
- PCNX2 (pecanex 2)
- E2F7 (E2F transcription factor 7)
- ISCU (iron-sulfur cluster assembly enzyme)
- NUDT15 (nudix hydrolase 15)
- POLH (DNA polymerase eta)
- SAC3D1 (SAC3 domain containing 1)
- LAMC3 (laminin subunit gamma 3)
- EDA2R (ectodysplasin A2 receptor)
- TOB1 (transducer of ERBB2, 1)
- DCP1B (decapping mRNA 1B)
- CCDC90B (coiled-coil domain containing 90B)
- MDM2 (MDM2 proto-oncogene)
- RTL8B (retrotransposon Gag like 8B)
- RTL8A (retrotransposon Gag like 8A)
- ISG20 (interferon stimulated exonuclease gene 20)
- FHL2 (four and a half LIM domains 2)
- IGFBP4 (insulin like growth factor binding protein 4)
- GDF15 (growth differentiation factor 15)

Gene set: PMC4128605-1755-8794-7-43.pdf-11-ZNF79 ZNF79
Study: PMC4128605
